Organism: Rattus norvegicus
Source: Gene Ontology annotations
Aspect: biological process
Evidence codes: ISO sequence orthology

Genes annotated directly (1):
- Stat5b (signal transducer and activator of transcription 5B): acts upstream of or within, ISO

Further genes annotated to more specific terms (5):
- Ccl11 (C-C motif chemokine ligand 11)
- Ccr3 (C-C motif chemokine receptor 3)
- Chga (chromogranin A)
- Kit (KIT proto-oncogene receptor tyrosine kinase)
- Rac1 (Rac family small GTPase 1)

GO term: mast cell migration
The movement of a mast cell within or between different tissues and organs of the body.
Identifier: GO:0097531
Parent terms: is a myeloid leukocyte migration
Child terms with annotated genes: mast cell chemotaxis (5)
